ZNF891 (zinc finger protein 891)
Homo sapiens, ChEA3 tissue library, upper GI

Content: genes co-expressed with the factor in samples of this tissue

Co-expressed genes (300):
TRIM72, HTN1, TPTEP1, SLC35E3, ACOT11, CFAP54, TMEM212, GNRHR2, FSIP2, CLN5, KLRD1, ABCA9, PCDHA4, OPHN1, ZBTB8B, KIR3DX1, C15orf40, CFAP69, MIPOL1, HLA-DQA1, ZNF383, CHST12, LILRB4, WDPCP, TMEM45A,
ZNF490, PUS7L, ZC3H11D, RPAP2, NXPE3, ADAM32, KYNU, XAF1, XRCC2, SPTLC3, TTC7B, FRK, C2CD3, SPP2, FBXO15, NOPCHAP1, RP11-124L9.2, RP11-749H20.3, CHFR, SYTL2, ASB3, IKZF3, CYP46A1, FAM241A, FTO,
RP11-451G4.2, FCRL5, RP11-23J18.1, LINC02898, TMEM247, IGHVII-30-43, NAV3, NEDD4, TRAPPC3L, RILPL1, C5AR2, AP002962.1, MPV17L, TNFRSF13C, PARP15, TCTN1, CCDC169, ROCK1P1, SLFN12L, APCS, SUZ12P1, ERVW-1, CCDC144A, GPR137C, SULT1B1,
SPATA6L, PGBD4, CCDC122, SCLY, ZNF765, ERCC4, MOSPD2, CFLAR, PDE6A, REL, ASPA, YIPF4, AC097374.2, FAM228B, OR4N2, SHISA9, MAB21L3, SLC25A16, DNMT3L, RP11-153M7.3, ACBD7, RASGRP3, L2HGDH, HTRA4, SLC22A12,
CDKL5, SULT1A1, TCAF2, ASTN2, C2orf92, MDM2, ATP9B, SCAND2P, ZSCAN30, RPS6KA5, EFR3B, ADH4, ZNF280D, GRAMD4P3, SAG, ZNF483, SLC24A4, SRD5A1, TBC1D8B, DUXAP9, REXO1L1P, MYOM3, TFPI, CHMP4A, SCIMP,
MTO1, POLR1HASP, ZNF493, ATXN3, ABRAXAS1, CLEC2A, ACSM5, SEC22B, AL136097.1, CTB-161M19.2, RP11-286N22.8, CACNA1A, FAM111B, LCLAT1, SAGE1, TPRXL, CEACAM22P, HNRNPA1P54, ALKBH6, FYB2, RP11-368M16.7, CDC50CP, RP13-608F4.5, CLN3, HTR3E,
AC079355.1, RP1-283E3.4, PEX26, ZNF445, FAM153B, FAM238A, CT45A8, RP1-76C18.1, KIAA1328, SALL4P5, AC104389.32, MARK2P10, EMP2, RP11-605P22.1, SLC35A3, SCD5, RP11-184J23.2, GUSBP6, SNX29P2, CCDC179, DCP1A, MCF2L2, CA5A, ANO5, CTD-2134P3.2,
ALDH3B1, AC131056.6, AC002429.5, AC073333.1, RP11-15B24.5, MYO15A, CYSLTR1, CCDC144BP, CCND2P1, ADAMTSL3, BMS1P2, ZNF382, AF001550.9, RP11-777F6.3, ORAI2, SLC25A45, KPNA5, MMS22L, RPSAP65, ORC4, ESRRAP2, FAM153CP, DMAC2L, RP11-580J4.1, ZNF83,
ZNF774, BMS1P1, MORC4, ABCB4, AC009299.4, LINC03124, INTU, RP11-62H7.3, PDE12, PRAC2, RP11-64C12.3, RP1-37N7.6, KCNV1, NXNL2, MRPS23, KCNJ15, BMS1P21, GDPGP1, LRRC37A, ZNF480, RP11-382B18.5, ANKRD20A8P, SFI1, C3orf85, AC098826.5,
NR2E3, GOLGA8F, SLC24A2, AL023875.1, TAT, OR6F1, P3H1, TPH2, DDHD1, RP3-428A13.1, CCND3P2, APOBEC3D, RP11-454P7.3, PDXDC2P, ARHGAP28, NMRK2, RP11-402G3.3, KLHL33, TNFSF14, R3HDM2P1, AC007228.8, PKD1L3, GOLGA8M, AC004381.8, ACSM2A,
TRGV3, CATSPERG, YWHAEP3, FAM90A24, UGT2B28, SZT2, LRRC69, PDE4DIP, RP11-686G8.1, UBE2L2, CRP, CEACAM20, TMEM209, ADH1A, DRC11L, KIZ, RCC2P3, MAGEB17, RSKR, CYP2G1P, SPDYE1, PHB1P8, ANTXRL, UGT2B4, CA5B,
ANTXRLP1, LPAL2, PTPRQ, RNY4P13, PSG6, CYP4F9P, KRT8P47, ANKRD18CP, XKR9, RPL32P9, ADAMTS4, TTN, FBXL18, ABCC9, RNASE2, UMOD, ZNF518A, LIMD1, GS1-124K5.8, HAPSTR1, RP11-265D19.6, FAM90A12, AKR1C8, DPPA2P4, HPD
